Organism: Danio rerio
Source: Alliance of Genome Resources disease annotations
Evidence codes: IEA electronic annotation

Associated genes (1):
- il17ra1a (interleukin 17 receptor A1a): implicated via orthology, IEA based on IL17RA (Hsa)

Disease: immunodeficiency 51
A primary immunodeficiency disease characterized by onset of chronic mucocutaneous candidiasis in the first years of life and lack of cellular responses to stimulation with certain IL17 isoforms that has material basis in homozygous or compound heterozygous mutation in the IL17RA gene on chromosome 22q11.1.
Identifier: DOID:0111996
Synonyms: CANDF5; familial candidiasis 5; IMD51
Parent terms: is a autosomal recessive disease; is a chronic mucocutaneous candidiasis; is a primary immunodeficiency disease
